SMARCC1 (SWI/SNF related BAF chromatin remodeling complex subunit C1)
Homo sapiens, TransmiR v3, ChIP-seq

Level 1: binding at a predicted promoter (439):
hsa-mir-597, hsa-mir-8065, hsa-mir-4495, hsa-mir-4516, hsa-mir-338, hsa-mir-4747, hsa-mir-2861, hsa-mir-5579, hsa-mir-1193, hsa-mir-3605, hsa-mir-22, hsa-mir-130a, hsa-mir-10525, hsa-mir-548x-2, hsa-mir-7844, hsa-mir-3661, hsa-mir-4659b, hsa-mir-604, hsa-mir-197, hsa-mir-203b, hsa-mir-4672, hsa-mir-5197, hsa-mir-30a, hsa-mir-4425, hsa-mir-4677,
hsa-mir-6076, hsa-mir-7706, hsa-mir-623, hsa-mir-5692c-2, hsa-mir-10396b, hsa-mir-12136, hsa-mir-6740, hsa-mir-4432, hsa-mir-5087, hsa-mir-200c, hsa-mir-4462, hsa-mir-6129, hsa-mir-3188, hsa-mir-4705, hsa-mir-4670, hsa-mir-296, hsa-mir-320e, hsa-mir-4642, hsa-mir-3686, hsa-mir-1285-2, hsa-mir-4752, hsa-mir-6715b, hsa-mir-3648-1, hsa-mir-6797, hsa-mir-548v,
hsa-mir-5093, hsa-mir-6814, hsa-mir-6716, hsa-mir-3926-2, hsa-mir-10392, hsa-mir-3202-1, hsa-mir-3678, hsa-mir-12125, hsa-mir-4326, hsa-mir-373, hsa-mir-4469, hsa-mir-12130, hsa-mir-8066, hsa-mir-12124, hsa-mir-1302-8, hsa-mir-3908, hsa-mir-3914-1, hsa-mir-6077, hsa-mir-10523, hsa-mir-3145, hsa-mir-2278, hsa-mir-9902-2, hsa-mir-4710, hsa-mir-486-2, hsa-mir-4289,
hsa-mir-298, hsa-mir-10401, hsa-mir-4674, hsa-mir-6826, hsa-mir-4505, hsa-mir-5583-1, hsa-mir-6090, hsa-mir-12119, hsa-mir-153-1, hsa-mir-4751, hsa-mir-4731, hsa-mir-1260b, hsa-mir-3194, hsa-mir-8074, hsa-mir-1910, hsa-mir-4787, hsa-mir-5190, hsa-mir-6879, hsa-mir-3913-2, hsa-mir-3688-2, hsa-mir-1234, hsa-mir-3943, hsa-mir-3680-2, hsa-mir-4736, hsa-mir-564,
hsa-mir-3945, hsa-mir-3606, hsa-mir-4696, hsa-mir-371a, hsa-mir-4455, hsa-mir-3183, hsa-mir-4513, hsa-mir-6796, hsa-mir-1972-1, hsa-mir-6730, hsa-mir-3714, hsa-mir-4258, hsa-mir-3679, hsa-mir-9500, hsa-mir-12115, hsa-mir-5590, hsa-mir-595, hsa-mir-7112, hsa-mir-3124, hsa-mir-204, hsa-mir-9986, hsa-mir-329-2, hsa-mir-6880, hsa-mir-1302-7, hsa-mir-6746,
hsa-mir-3196, hsa-mir-4680, hsa-mir-1250, hsa-mir-603, hsa-mir-6731, hsa-mir-139, hsa-mir-1301, hsa-mir-10526, hsa-mir-3159, hsa-mir-4465, hsa-mir-212, hsa-mir-6512, hsa-mir-7107, hsa-mir-1255a, hsa-mir-12121, hsa-mir-3150b, hsa-mir-5696, hsa-mir-7-2, hsa-mir-5188, hsa-mir-5694, hsa-mir-6886, hsa-mir-5196, hsa-mir-1208, hsa-mir-4645, hsa-mir-8078,
hsa-mir-5700, hsa-mir-5698, hsa-mir-140, hsa-mir-548ax, hsa-mir-548h-2, hsa-mir-584, hsa-mir-4515, hsa-mir-3155b, hsa-mir-4464, hsa-mir-8075, hsa-mir-4666a, hsa-mir-146b, hsa-mir-4655, hsa-mir-10395, hsa-mir-3668, hsa-mir-3193, hsa-mir-6737, hsa-mir-6724-2, hsa-mir-4422, hsa-mir-1913, hsa-mir-1305, hsa-mir-6721, hsa-mir-3926-1, hsa-mir-9898, hsa-mir-1302-5,
hsa-mir-492, hsa-mir-9903, hsa-mir-6080, hsa-mir-7978, hsa-mir-3919, hsa-mir-6124, hsa-mir-27a, hsa-mir-10a, hsa-let-7a-3, hsa-mir-8084, hsa-mir-4290, hsa-mir-380, hsa-mir-3649, hsa-mir-5787, hsa-mir-548h-5, hsa-mir-1179, hsa-mir-615, hsa-mir-1538, hsa-mir-6784, hsa-mir-4669, hsa-mir-7705, hsa-mir-4754, hsa-mir-548ac, hsa-mir-4785, hsa-mir-5684,
hsa-mir-874, hsa-mir-6819, hsa-mir-10399, hsa-mir-587, hsa-mir-181d, hsa-mir-4294, hsa-mir-4508, hsa-mir-7-3, hsa-mir-568, hsa-mir-129-2, hsa-mir-1255b-2, hsa-mir-329-1, hsa-mir-7704, hsa-mir-4280, hsa-mir-422a, hsa-mir-7702, hsa-mir-10396a, hsa-mir-4298, hsa-mir-4296, hsa-mir-4260, hsa-mir-4667, hsa-mir-330, hsa-mir-6724-1, hsa-mir-7156, hsa-mir-4767,
hsa-mir-583, hsa-mir-4420, hsa-mir-143, hsa-mir-2115, hsa-mir-132, hsa-mir-575, hsa-mir-3921, hsa-mir-548aq, hsa-mir-33b, hsa-mir-3925, hsa-mir-3660, hsa-mir-1470, hsa-mir-3149, hsa-mir-6127, hsa-mir-582, hsa-mir-3202-2, hsa-mir-8067, hsa-mir-12118, hsa-mir-4324, hsa-mir-211, hsa-mir-6715a, hsa-mir-11401, hsa-mir-543, hsa-mir-4519, hsa-mir-494,
hsa-mir-6724-3, hsa-mir-4470, hsa-mir-3178, hsa-mir-335, hsa-mir-5691, hsa-mir-7845, hsa-mir-4254, hsa-mir-10397, hsa-mir-1183, hsa-mir-4310, hsa-mir-5194, hsa-mir-3675, hsa-mir-4304, hsa-mir-548au, hsa-mir-10398, hsa-mir-3646, hsa-mir-3666, hsa-mir-3148, hsa-mir-3657, hsa-mir-6511b-2, hsa-mir-185, hsa-mir-6089-1, hsa-mir-372, hsa-mir-2682, hsa-mir-9-3,
hsa-mir-222, hsa-mir-6529, hsa-mir-1293, hsa-mir-328, hsa-mir-4309, hsa-mir-24-2, hsa-mir-4640, hsa-mir-551a, hsa-mir-938, hsa-mir-6859-2, hsa-mir-371b, hsa-mir-4437, hsa-mir-548bb, hsa-mir-23a, hsa-mir-5002, hsa-mir-181b-2, hsa-mir-2681, hsa-mir-2355, hsa-mir-3190, hsa-mir-3942, hsa-mir-125b-1, hsa-mir-3132, hsa-mir-3158-2, hsa-mir-8057, hsa-mir-196a-1,
hsa-mir-1284, hsa-mir-379, hsa-mir-411, hsa-mir-563, hsa-mir-759, hsa-mir-4282, hsa-mir-12129, hsa-mir-3685, hsa-mir-331, hsa-mir-653, hsa-mir-1843, hsa-mir-1245a, hsa-mir-4793, hsa-mir-548z, hsa-mir-12122, hsa-mir-6777, hsa-mir-181a-2, hsa-mir-7855, hsa-mir-5693, hsa-mir-3913-1, hsa-mir-10393, hsa-mir-4763, hsa-mir-4301, hsa-mir-1976, hsa-mir-3529,
hsa-mir-4709, hsa-mir-7854, hsa-mir-6762, hsa-mir-6511a-3, hsa-mir-8076, hsa-mir-1249, hsa-mir-6745, hsa-mir-6505, hsa-mir-3648-2, hsa-mir-6815, hsa-mir-6813, hsa-mir-6860, hsa-mir-5708, hsa-mir-6773, hsa-mir-5004, hsa-mir-6752, hsa-mir-4530, hsa-mir-4737, hsa-mir-5703, hsa-mir-6863, hsa-mir-6083, hsa-mir-4681, hsa-mir-4497, hsa-let-7b, hsa-mir-4761,
hsa-mir-1302-10, hsa-mir-12114, hsa-mir-3153, hsa-mir-670, hsa-mir-495, hsa-mir-1184-1, hsa-mir-1302-3, hsa-mir-649, hsa-mir-145, hsa-mir-708, hsa-mir-299, hsa-mir-7113, hsa-mir-339, hsa-mir-3664, hsa-mir-6883, hsa-mir-657, hsa-mir-7973-2, hsa-mir-1302-2, hsa-mir-323a, hsa-mir-4499, hsa-mir-607, hsa-mir-4803, hsa-mir-153-2, hsa-mir-6732, hsa-mir-3135a,
hsa-mir-6842, hsa-mir-548u, hsa-mir-491, hsa-mir-4687, hsa-mir-3960, hsa-mir-758, hsa-mir-10394, hsa-mir-4429, hsa-mir-548t, hsa-mir-34a, hsa-mir-4492, hsa-mir-3927, hsa-mir-4688, hsa-mir-4772, hsa-mir-4671, hsa-mir-4632, hsa-mir-4746, hsa-mir-6724-4, hsa-mir-4442, hsa-mir-486-1, hsa-mir-4269, hsa-mir-466, hsa-mir-626, hsa-mir-489, hsa-mir-11400,
hsa-mir-12133, hsa-mir-646, hsa-mir-4285, hsa-mir-1302-9, hsa-mir-1537, hsa-mir-4638, hsa-mir-3180-3, hsa-mir-219a-1, hsa-mir-4678, hsa-mir-4287, hsa-mir-5584, hsa-mir-1197, hsa-mir-1256, hsa-mir-9902-1, hsa-mir-5186, hsa-mir-4660, hsa-mir-4439, hsa-mir-6876, hsa-mir-4256, hsa-mir-5704, hsa-mir-6510, hsa-mir-4712, hsa-mir-642b, hsa-mir-181c, hsa-mir-4691,
hsa-mir-7973-1, hsa-mir-4526, hsa-mir-4472-2, hsa-mir-5189, hsa-mir-6800, hsa-mir-7846, hsa-mir-6073, hsa-mir-141, hsa-mir-4756, hsa-mir-606, hsa-mir-6504, hsa-mir-221, hsa-mir-5187, hsa-mir-12128

Level 2: binding at a promoter supported by high-throughput data (490):
hsa-mir-1273c, hsa-mir-149, hsa-mir-4440, hsa-mir-7850, hsa-mir-4306, hsa-mir-320b-2, hsa-mir-5088, hsa-mir-6832, hsa-mir-562, hsa-mir-6719, hsa-mir-6753, hsa-mir-3137, hsa-mir-342, hsa-mir-6787, hsa-mir-6869, hsa-mir-630, hsa-mir-326, hsa-mir-3174, hsa-mir-5692b, hsa-mir-548o-2, hsa-mir-3909, hsa-mir-548c, hsa-mir-1229, hsa-mir-4728, hsa-mir-5581,
hsa-mir-3129, hsa-mir-1914, hsa-mir-621, hsa-mir-4730, hsa-mir-6838, hsa-mir-6729, hsa-mir-4784, hsa-mir-937, hsa-mir-6853, hsa-mir-4506, hsa-mir-7847, hsa-let-7a-1, hsa-mir-4695, hsa-mir-208b, hsa-mir-6781, hsa-mir-378d-2, hsa-mir-4648, hsa-mir-26a-2, hsa-mir-4651, hsa-mir-345, hsa-mir-6893, hsa-mir-3654, hsa-mir-4753, hsa-mir-6862-2, hsa-mir-4634,
hsa-mir-199b, hsa-mir-4458, hsa-mir-454, hsa-mir-146a, hsa-mir-4452, hsa-mir-6827, hsa-mir-6790, hsa-mir-1287, hsa-mir-612, hsa-mir-4424, hsa-mir-3607, hsa-mir-877, hsa-mir-4451, hsa-mir-711, hsa-mir-6864, hsa-mir-4444-1, hsa-mir-1825, hsa-mir-3165, hsa-mir-7106, hsa-mir-4664, hsa-mir-3690-1, hsa-mir-6833, hsa-mir-4729, hsa-mir-6786, hsa-mir-6749,
hsa-mir-1908, hsa-mir-3944, hsa-mir-320a, hsa-mir-3152, hsa-mir-5091, hsa-mir-4738, hsa-mir-4673, hsa-mir-6791, hsa-mir-2277, hsa-mir-4436b-1, hsa-mir-551b, hsa-mir-3662, hsa-mir-4461, hsa-mir-6871, hsa-mir-6783, hsa-mir-1303, hsa-mir-103a-1, hsa-mir-6850, hsa-mir-6801, hsa-mir-4496, hsa-mir-7160, hsa-mir-6759, hsa-mir-125b-2, hsa-mir-4804, hsa-let-7d,
hsa-mir-6859-3, hsa-mir-3154, hsa-mir-148b, hsa-mir-6079, hsa-mir-1278, hsa-mir-1285-1, hsa-mir-4459, hsa-mir-6770-3, hsa-mir-2467, hsa-mir-106b, hsa-mir-3142, hsa-mir-193a, hsa-mir-6866, hsa-mir-3615, hsa-mir-7703, hsa-mir-6766, hsa-mir-3134, hsa-mir-4781, hsa-mir-499a, hsa-mir-6821, hsa-mir-4449, hsa-mir-3691, hsa-mir-761, hsa-mir-6892, hsa-mir-625,
hsa-mir-4511, hsa-mir-7848, hsa-mir-6743, hsa-mir-647, hsa-mir-548at, hsa-mir-6758, hsa-mir-6885, hsa-mir-3130-2, hsa-mir-614, hsa-mir-6132, hsa-mir-1236, hsa-mir-3189, hsa-mir-3122, hsa-mir-6848, hsa-let-7f-1, hsa-mir-940, hsa-mir-6810, hsa-mir-8055, hsa-mir-4503, hsa-mir-4745, hsa-mir-548aw, hsa-mir-99a, hsa-mir-4802, hsa-mir-199a-2, hsa-mir-8082,
hsa-mir-3912, hsa-mir-6824, hsa-mir-5697, hsa-mir-3199-2, hsa-mir-6873, hsa-mir-939, hsa-mir-548d-1, hsa-mir-6870, hsa-mir-6844, hsa-mir-3609, hsa-mir-203a, hsa-mir-7843, hsa-mir-3650, hsa-mir-7108, hsa-mir-6769a, hsa-mir-101-2, hsa-mir-6755, hsa-mir-1268b, hsa-mir-769, hsa-mir-5682, hsa-mir-616, hsa-mir-3115, hsa-let-7c, hsa-mir-1296, hsa-mir-191,
hsa-mir-1302-4, hsa-mir-484, hsa-mir-6793, hsa-mir-6807, hsa-mir-7976, hsa-mir-4999, hsa-mir-4467, hsa-mir-5047, hsa-mir-3620, hsa-mir-3163, hsa-mir-555, hsa-mir-1276, hsa-mir-93, hsa-mir-25, hsa-mir-1292, hsa-mir-6822, hsa-mir-4445, hsa-mir-581, hsa-mir-8086, hsa-mir-4500, hsa-mir-1226, hsa-mir-4653, hsa-mir-92a-1, hsa-mir-6516, hsa-mir-186,
hsa-mir-641, hsa-mir-6741, hsa-mir-29b-2, hsa-mir-5690, hsa-mir-4769, hsa-mir-4482, hsa-mir-4744, hsa-mir-4323, hsa-mir-3181, hsa-mir-5009, hsa-mir-548n, hsa-mir-8085, hsa-mir-3162, hsa-mir-6816, hsa-mir-1289-1, hsa-mir-5096, hsa-mir-620, hsa-mir-3128, hsa-mir-6834, hsa-mir-548a-3, hsa-mir-4707, hsa-mir-628, hsa-mir-425, hsa-mir-7161, hsa-mir-6503,
hsa-mir-4434, hsa-mir-3610, hsa-mir-1253, hsa-mir-638, hsa-mir-20a, hsa-mir-5587, hsa-mir-3173, hsa-mir-6859-1, hsa-mir-558, hsa-mir-3619, hsa-mir-921, hsa-mir-95, hsa-mir-6726, hsa-mir-3064, hsa-mir-6849, hsa-mir-29a, hsa-mir-4699, hsa-mir-4659a, hsa-mir-4720, hsa-mir-4641, hsa-mir-6506, hsa-mir-1244-1, hsa-let-7i, hsa-mir-4749, hsa-mir-4690,
hsa-mir-6878, hsa-mir-7111, hsa-mir-4441, hsa-mir-378e, hsa-mir-3677, hsa-mir-17, hsa-mir-4658, hsa-mir-6718, hsa-mir-24-1, hsa-let-7g, hsa-mir-4676, hsa-mir-7110, hsa-mir-4485, hsa-mir-6825, hsa-mir-1254-1, hsa-mir-578, hsa-mir-8061, hsa-mir-1909, hsa-mir-589, hsa-mir-5687, hsa-mir-5193, hsa-mir-301a, hsa-mir-26b, hsa-mir-629, hsa-mir-3176,
hsa-mir-4435-1, hsa-mir-5089, hsa-mir-6803, hsa-mir-32, hsa-let-7e, hsa-mir-6513, hsa-mir-590, hsa-mir-609, hsa-mir-664a, hsa-mir-6895, hsa-mir-4748, hsa-mir-1302-11, hsa-mir-3614, hsa-mir-4723, hsa-mir-3941, hsa-mir-6877, hsa-mir-6133, hsa-mir-591, hsa-mir-214, hsa-mir-1915, hsa-mir-4489, hsa-mir-554, hsa-mir-28, hsa-mir-4647, hsa-mir-8077,
hsa-mir-3155a, hsa-mir-6771, hsa-mir-27b, hsa-mir-5000, hsa-mir-579, hsa-mir-4755, hsa-mir-3651, hsa-mir-6776, hsa-mir-6514, hsa-mir-6734, hsa-mir-6750, hsa-mir-3655, hsa-mir-3939, hsa-mir-4633, hsa-mir-600, hsa-mir-3157, hsa-mir-4786, hsa-mir-4293, hsa-mir-4479, hsa-mir-455, hsa-mir-103a-2, hsa-mir-6806, hsa-mir-6865, hsa-mir-3198-2, hsa-mir-4721,
hsa-mir-4450, hsa-mir-765, hsa-mir-4517, hsa-mir-6831, hsa-mir-648, hsa-mir-3680-1, hsa-mir-30e, hsa-mir-4701, hsa-mir-6739, hsa-mir-3973, hsa-mir-19b-1, hsa-mir-613, hsa-mir-3177, hsa-mir-1237, hsa-mir-1227, hsa-mir-6070, hsa-mir-642a, hsa-mir-5695, hsa-mir-1281, hsa-mir-4518, hsa-mir-4295, hsa-mir-1290, hsa-mir-6802, hsa-mir-6735, hsa-mir-6751,
hsa-mir-6748, hsa-mir-762, hsa-mir-6835, hsa-mir-125a, hsa-mir-640, hsa-mir-99b, hsa-mir-6891, hsa-mir-1291, hsa-mir-3684, hsa-mir-6856, hsa-mir-100, hsa-mir-5585, hsa-mir-4657, hsa-mir-4771-2, hsa-mir-1304, hsa-mir-23b, hsa-mir-4796, hsa-mir-3611, hsa-mir-30b, hsa-let-7a-2, hsa-mir-548ah, hsa-mir-580, hsa-mir-4457, hsa-mir-4512, hsa-mir-7974,
hsa-mir-4773-1, hsa-mir-3119-2, hsa-mir-21, hsa-mir-4646, hsa-mir-3940, hsa-mir-4525, hsa-mir-4722, hsa-mir-6775, hsa-mir-6785, hsa-mir-6843, hsa-mir-6894, hsa-mir-30d, hsa-mir-3922, hsa-mir-1294, hsa-mir-6772, hsa-mir-151a, hsa-mir-1180, hsa-mir-4453, hsa-mir-135b, hsa-mir-574, hsa-mir-6852, hsa-mir-6874, hsa-mir-18a, hsa-mir-586, hsa-mir-1243,
hsa-mir-29c, hsa-mir-4727, hsa-mir-3127, hsa-mir-5702, hsa-mir-4750, hsa-mir-6875, hsa-mir-210, hsa-mir-611, hsa-mir-3121, hsa-mir-223, hsa-mir-6717, hsa-mir-3656, hsa-mir-4307, hsa-mir-6780a, hsa-mir-636, hsa-mir-3618, hsa-mir-4779, hsa-mir-1322, hsa-mir-5094, hsa-mir-3192, hsa-mir-4725, hsa-mir-1200, hsa-mir-6884, hsa-mir-1273d, hsa-mir-6728,
hsa-mir-671, hsa-mir-6889, hsa-mir-4637, hsa-mir-4644, hsa-mir-6882, hsa-mir-548e, hsa-mir-576, hsa-mir-30c-1, hsa-mir-6804, hsa-mir-6125, hsa-mir-29b-1, hsa-mir-5001, hsa-mir-33a, hsa-mir-4663, hsa-mir-6515, hsa-mir-6798, hsa-mir-5090, hsa-mir-6799, hsa-mir-548s, hsa-mir-6872, hsa-mir-4480, hsa-mir-548al, hsa-mir-7150, hsa-mir-4435-2, hsa-mir-4448,
hsa-mir-4800, hsa-mir-553, hsa-mir-19a, hsa-mir-92b, hsa-mir-6823, hsa-mir-601, hsa-mir-1343, hsa-mir-1248, hsa-mir-6081, hsa-mir-3150a, hsa-mir-6789, hsa-mir-4263, hsa-mir-4758, hsa-mir-5006, hsa-mir-5010, hsa-mir-943, hsa-mir-6817, hsa-mir-6862-1, hsa-mir-6868, hsa-mir-6847, hsa-mir-6738, hsa-mir-6812, hsa-mir-4799, hsa-mir-4498, hsa-mir-3652,
hsa-mir-4639, hsa-mir-365b, hsa-mir-5582, hsa-mir-3140, hsa-mir-619, hsa-mir-7-1, hsa-mir-3138, hsa-mir-4706, hsa-mir-661, hsa-mir-6881, hsa-mir-1288, hsa-mir-1306, hsa-mir-4765, hsa-mir-4782, hsa-mir-7109
